retinitis pigmentosa 49
Mus musculus, Rat Genome Database disease ontology annotations

A retinitis pigmentosa that has material basis in mutation in the CNGA1 gene on chromosome 4p12.

Identifier: DOID:0110377
Synonyms: CNGA1-RELATED RETINOPATHY; progressive retinal atrophy, CNGA1-related; progressive retinal atrophy, due to CNGA1; RP49
Parent terms: is a retinitis pigmentosa
Evidence codes: IAGP association of genotype and phenotype; ISO sequence orthology

Genes annotated directly (1):
- Cnga1 (cyclic nucleotide gated channel alpha 1): IAGP from MouseDO; ISO from OMIM
